# negative regulation of tubulin deacetylation (GO:1904428)

Organism: Mus musculus
Source: miEAA, GO Annotations indirect mature

microRNAs (18):
mmu-miR-101b-3p, mmu-miR-124-3p, mmu-miR-132-3p, mmu-miR-136-5p, mmu-miR-144-3p, mmu-miR-223-3p, mmu-miR-24-3p, mmu-miR-291b-3p, mmu-miR-335-3p, mmu-miR-335-5p, mmu-miR-340-5p, mmu-miR-34b-5p, mmu-miR-350-3p, mmu-miR-451a, mmu-miR-669f-3p, mmu-miR-7b-5p, mmu-miR-875-5p, mmu-miR-9-5p
